Organism: Homo sapiens
Source: Harmonizome dataset PFOCR Pathway Figure Associations 2024
Set type: pathway
Association: protein-pathway associations extracted from figures in published literature
Measurement: association by literature curation

Genes (7):
ATM IRF7 MYD88 TLR7 TLR8 TLR9 TRAF6

Set: PMC11023972__F4
DDR components regulate NFKB signaling pathways (Pathway Figure Optical Character Recognition, )
Study: PMC11023972
Link: https://pfocr.wikipathways.org/figures/PMC11023972__F4.html
